microRNA set: isopeptide cross-linking via N6-glycyl-L-lysine (GO:0018276)
Species: Homo sapiens
Database: miEAA, GO Annotations indirect mature

microRNAs (1):
- hsa-miR-186-5p
